shoulder muscle
Mus musculus, Alliance of Genome Resources curated wild-type expression

Identifier: EMAPA:36154
Parent terms: part of shoulder; part of pectoral girdle and thoracic body wall musculature
Child terms with annotated genes: deltoid (9); latissimus dorsi (10); subscapularis (5); supraspinatus (4); infraspinatus (2); teres muscle (2)
Aspect: anatomical structure

Genes expressed here (3):
- Capn2 (calpain 2): (TS22, RNA in situ) PMID:18415939
- Hmga2 (high mobility group AT-hook 2): (TS22, RNA in situ) PMID:9824208
- Tead4 (TEA domain family member 4): (TS23, RNA in situ) PMID:8702974

Further genes annotated to more specific terms (14):
Chrng, Rock1, Flnc, Aco1, Des, Mstn, Nat10, Pitx2, Sema6b, Rock2, Msc, Capn6, Pygm, Tmem14c
